Hypobetalipoproteinemia
Homo sapiens, Harmonizome dataset DISEASES Text-mining Gene-Disease Association Evidence Scores 2025

Set type: disease
Association: gene-disease associations from automated text-mining of biomedical literature
Measurement: association by text-mining

Genes (94):
APOB, ANGPTL3, MTTP, SAR1B, PCSK9, LIPG, LDLR, APOA1, APOC2, APOC3, LDLRAP1, LPL, CETP, APOE, APOA2, APOA5, GPIHBP1, ANGPTL8, LMF1, LCAT, PNPLA3, NPC1L1, ABCA1, TM6SF2, ABCG8,
LIPC, LRRIQ4, ANGPTL4, ABCG5, APOBEC1, SCARB1, DGAT1, APOC1, SREBF1, VPS13A, ETV3L, DGAT2, MBOAT7, LIPA, TSC22D4, HMGCR, PPARA, SREBF2, GCKR, ALG6, GPT, APOBEC2, INS, APOA4, PNPLA5,
LPA, PANK2, DOCK7, RBMXL3, TTPA, TMEM87B, GPAM, NR1H3, SLC27A5, GOLPH3, MLXIPL, PLTP, PCSK6, HDLBP, CD36, TMC4, TRIB1, PMM2, SCARB2, GTPBP2, SERPINA1, SAR1A, SEC13, IFNL3, CYP27A1,
FBXL20, LEP, PNPLA2, AWAT1, XPR1, SLC25A40, C19orf12, INSR, PPARG, LIPE, ABCG1, ACSL5, OTC, APOBEC3G, SIL1, OSBP, ZNF624, STAP1, ALB
